Transcription factor: HB23 (AT5G39760)
Organism: Arabidopsis thaliana
Source: AGRIS AtRegNet (part 4 of 6)

DAP-seq targets, PMID 27203113, continued:
AT3G20450, AT1G08900, AT5G54320, GBF6, MYC2, AT1G61667, CYP716A2, KAC2, AT5G12950, CYP714A2, EXPA10, AT2G11030, AT2G46690, sks13, AT4G00420, AT1G80540, AT3G24040, AT1G18850, AT3G29140, AT1G33055, AT4G01925, AT3G62499, AT1G14600, AT4G32640, CYP81F2,
AT5G67350, PAR2, SCPL27, BXL1, AT1G11550, AT3G28200, KNAT2, AT5G51320, AT1G35510, AT3G28840, GASA2, AT1G32030, AT2G23680, CYP71B29, AT4G12200, AT3G24610, CLE12, AT5G64550, AT5G30721, AT5G28180, AT1G33430, AT3G61900, AT4G23090, CYP96A8, AT3G29680,
AT5G24680, AT5G35780, ATCSA-1, AT3G19035, AT4G15150, AT2G15330, AT4G16000, AT4G17210, AT3G28855, BRG1, AT1G78260, AT3G11580, EIF4G, GSTU20, MSL6, EXO70H7, AT1G10740, IQD31, ALB3, AT2G36560, AT2G24140, AT1G12630, FMO GS-OX4, WIP3, EMB3123,
AT1G72852, AT2G09850, LCR28, AT5G19090, AT1G32120, AT5G18740, AT5G60370, AT2G05190, AT3G17155, ACT8, AT2G44820, AT2G16620, AT2G34360, AtIPCS2, AT2G03510, AT2G33707, AT2G30615, AGL12, AT2G13980, FDM3, AT1G35820, AT1G04090, AMR1, CRK20, AT2G06170,
AT4G03580, AT1G56460, AT5G35130, AT3G43586, AT3G29120, FUC95A, AT2G03990, AT1G55050, AT4G10830, CYP71B9, AT5G65440, AT5G50840, AT4G02840, AT4G34540, AT4G09587, HAT3, AT5G43020, ATM2, LCR12, AT2G21000, AT2G15170, EIN4, AT5G20030, PIL5, HIPP22,
AT5G02240, AT4G33040, AGL79, TYRDC, AT3G30370, AT1G47783, TRO, AT5G28300, AIR3, AT5G05880, AT5G17180, CIPK1, LPR1, AT2G31220, AGO1, AT5G20310, AT1G55604, AT3G57010, AT2G01690, AT1G75580, ARR4, FRB1, AT3G44870, AT1G32290, AT3G53402,
AT5G32825, HB28, AT3G46345, AT4G14160, CYCD2;1, AGP24, AT3G27030, LURE1.6, RGP4, ARA4, AT5G10010, SCRL25, SUT4, AT3G51690, AT1G67340, AT3G30834, AT4G19510, AT1G30250, AT3G08030, PUB15, AT1G43660, AT4G14280, AT2G37140, AT2G18540, AT5G62770,
AT1G44960, GSTU15, AT5G24879, AT4G14650, AT3G17580, AT1G64530, AT3G12710, AT1G49930, AT1G62660, AT5G60548, RS31, AT1G67870, AT4G08347, AT3G05130, AT3G19895, LBD21, APG7, AT1G69580, AT5G56452, AT5G26015, AT2G26680, MIR405d, AT1G06330, AT4G04990, AT1G78560,
WRKY64, RING, AT5G09510, AT4G32240, AT3G50665, AT1G31780, AT3G26130, CYP72A9, AT2G16676, AT3G07510, AT2G19360, AT2G07750, AT4G32960, SUC5, AT5G05910, AT1G46336, AT4G02340, AT4G36980, AT2G34200, MIR842, DIR1, AT5G14690, AT3G28956, ATTPPA, AT1G60783,
AT3G26910, SIP2, UBQ8, PATL1, AT1G80870, LCR35, GT72B1, AT2G16592, AT3G43310, AGL88, AT3G43352, 4CL1, AT4G18650, AT2G06960, AT1G80230, AT5G14210, AT5G57130, A/N-InvF, AT3G57800, CESA6, AT2G38250, AT2G34580, MIR166d, AT2G47550, AT1G20910,
TCP15, AT3G04010, CID10, AT4G08053, GLUR2, AT3G62010, AT1G07580, GFAT, AT5G25530, AT4G18110, PnsB3, SMU2, AT2G07510, AT5G18130, AT1G50330, AT4G08690, AT2G41730, PSK4, AT1G77580, AT1G47435, LLG1, AT1G32049, AT2G28315, LON4, AT1G31030,
AT3G55700, AT4G15040, AT4G19530, AT5G51960, AT2G24545, AT4G28005, AT4G06553, AT4G06494, HB52, NAD-ME1, AT4G30880, EMB3010, AT5G39920, AT4G25620, AT3G05165, AT5G13660, AT4G25320, AT2G01330, PGL1, AT1G32090, AT3G26590, AT5G51500, AT2G36724, AT2G03790, AT2G20613,
DEL2, UBC31, ZIP4, AT1G34020, AT5G50000, APR1, AT3G63095, LCR36, MIR159c, AT3G03270, AT4G37830, RER1B, SDG35, CM1, AT4G29033, AT2G28920, AT5G07322, AT2G41905, AT2G14290, AT4G05553, MED32, HSFA7A, AT5G35525, HSFA1E, NAC083,
AT1G03710, AT4G17020, AT3G27321, AT2G24750, AT4G27300, GH9B17, AT2G47150, AT2G10960, AT4G14403, KNAT7, AT2G16960, HPL1, CESA10, RAV2, AT5G01250, AT3G15700, AT5G04690, AT2G31140, AT3G46350, AT1G44820, AT4G11410, ECT9, NIP3;1, AAP4, AT4G32000,
SQP1, CYP705A12, PFA-DSP4, AT1G71950, AT2G13422, AT4G14390, AT5G52580, AT1G61255, AT2G13900, WRKY65, J20, MIR395c, GSTU11, AT4G25930, ABCG8, AT5G46030, AT3G10040, AT4G30970, NEK6, RBP31, EXO70D1, PAP20, CPL3, RR19, ZAC,
AT1G50020, AT3G44780, HAI3, AT2G10605, AT2G25697, MIR395d, LYK2, AT1G11070, AT1G57830, AGD2, AT1G43580, AT1G36390, AT5G23280, AT5G65650, AT2G05935, CYP71A15, AT5G22590, DIN2, AT3G28700, AT5G11475, AT5G28253, AT5G56350, NDPK2, ACX1, AT2G32210,
XTH10, AT2G03950, AT4G24730, AT1G57980, TRM33, ERF6, DDI1, NMNAT, CYP51G2, AT2G46150, AT2G07270, AT2G25770, AT3G09380, AT5G43065, AT3G21490, CHX9, AT3G01331, IBR3, AT5G33410, AT1G03730, SK18, AT5G52430, AT2G04495, AT2G33520, GATA13,
AT5G10750, AT1G10690, AT1G68920, AT5G20450, AT4G29250, AT1G52942, AT1G63060, AT1G56720, EXPA19, NRT1.1, AT1G02030, AT4G04940, YSL8, SCRL23, AT3G27570, EIR1, AT1G27570, AT1G33760, AT2G07789, AT1G35170, AT1G51120, AMT1;5, BIP2, AT4G13050, AT3G49770,
AT1G24200, AT1G31990, AT3G21950, AT2G07230, AT4G03824, AT2G14500, AT5G37000, AT1G08340, AT2G40760, AT5G08010, AT5G38090, AT2G05830, AT1G53760, ATI1, AT1G34750, AT3G50040, HB25, AT5G59940, NCED4, IDL2, AT1G25320, AT5G50220, AT5G67620, HB51, AT4G17718,
OPS, AT2G25460, AT5G54520, ATX1, PIP2;4, AT5G53100, ARFC1, SDG38, WRKY14, AT2G16050, AT3G59460, SUN1, PCS1, MYB96, scpl6, AT4G37290, GLX2-5, VTC2, XTH11, AT3G32445, AT4G28670, AT4G12290, AT4G12520, AT2G32870, AT5G62750,
TRM28, AT2G24400, CBP60G, AT2G11830, AT4G28360, AT1G57550, LBD20, AT5G14330, AT3G58000, AT1G62760, CDF3, MIR824, AT2G07100, AT1G23450, AT4G13030, AT3G50650, TMK1, AT5G42770, AT1G11970, M17, MMT, HMA5, AT4G03292, AGL14, AT2G31218,
ERL1, AT1G63510, AT2G37650, RABA6a, AT5G27771, AT1G36310, OVA6, FMO, AT4G11290, PAF1, AT5G20100, ckl5, AT1G16858, AT5G25170, AT5G07310, AT4G00985, PSAL, AT5G46120, EGL3, ABCG12, AT4G15470, AT2G27320, AT4G38050, AT4G37690, AT1G14330,
AT2G05040, ENODL11, RUB1, AT5G28776, AT2G04750, AT2G05800, AT4G35987, nMAT1, AT4G03740, AT3G31910, ATGA2OX3, AT1G56150, AT3G17850, AT1G62650, TRM19, AT5G52610, DEG9, AT5G41350, PP2CA, NRPB3, AT2G20670, AT1G33450, CVP2, AT1G03743, ABCI8,
AT4G25780, AT2G19806, SEP4, AT5G37520, PAO3, SULTR4;2, AT2G38480, SEC, EMB1873, MSRB8, CLE27, DEAR3, AT1G36200, AT3G47190, AT2G13469, LIG1, AT2G43860, AT2G27520, AT3G27970, AT3G50620, AT1G12500, ROC7, PRL1, AT1G45100, AT3G32975,
AT3G18950, AT1G34545, AT2G17610, AT3G14280, AT3G50710, AT4G04760, AT3G58760, AT1G06100, EXPB6, AT2G18200, AT1G66310, AT5G16920, AT2G07530, AT1G42500, AL3, YAB5, AT2G34120, AT1G35840, PHT1;6, AT4G23030, AT2G21850, SPDS2, AT4G37510, PTR5, AT4G35120,
SIP2;1, CRR4, AT4G06579, RPF2, AT1G19710, AVA-P4, AT5G50460, NF-YB10, AT1G80470, AT2G42300, AT1G60360, AT3G45252, AT1G10190, RIC4, AT3G31980, AT5G24480, MIR172a, AT5G07080, AT2G45750, LCR, AT3G43826, AT1G43766, GATL2, AT4G07339, AT5G59732,
AT2G45340, AT4G10845, PER64, AT1G70270, AT5G38760, AT3G25790, AT5G13475, AT1G29870, AT5G42290, AT4G16146, XPO1B, GDU2, CUL2, ACBP5, AT5G60050, PUM7, AT5G26770, CID6, AT4G37570, ACO3, NAC010, CYP702A1, LRB3, GTG1, AT1G12250,
TBL4, NDPK3, AT5G56960, AT1G61850, AT3G53730, AT4G39670, AT3G44090, AT4G03305, GLL22, AT2G13310, PLIM2c, AGP22, UNE9, AT3G16210, AOAT2, AT2G34123, SVL1, AT1G56620, AT3G61715, CASP1, SCO3, CENP-C, AT3G25720, AT5G41580, AT3G57630,
AT4G37820, AT1G32530, AT1G10650, AT5G53940, AT3G63020, AT1G27250, AT2G30700, SEP1, AT2G04034, ATG8G, AT3G44570, PSRP6, AT5G41490, AT2G35880, NRPB2, AT5G01800, AT1G60310, AT4G03010, AT5G28790, MYB116, AT5G65590, AT5G23027, AT1G73325, AT1G63430, AT4G02140,
BUB3.1, TPP2, LOG1, AT1G77880, AT4G34320, AT4G06744, AT1G72620, WAG1, ABCB19, WRKY10, AT3G16370, AT3G05160, AT2G16290, AT2G44780, AT2G25520, SESA3, AT2G37290, AT2G15600, AT2G04920, AT2G11271, cwINV4, AT1G65180, FIB2, AT3G05685, UPL1,
SD2-5, AT4G39020, AT5G25920, AT5G41774, AT1G78420, AT5G42200, AT3G17480, AT4G15000, AT5G02920, AT3G24068, VIIIA, AT2G03570, AT5G63690, COPT6, ATATH8, AT3G59020, AT2G27535, SMZ, AT5G26749, AT1G29010, AT2G37930, AT2G25560, WRKY54, AT3G27980, AT3G62180,
FT, AT1G43387, AT4G15860, PP2-B15, AT3G27540, ftsh3, PR1, EMB3011, AT1G44020, AT1G69430, AT4G19160, SAUR36, WEB1, AT4G39040, CYP702A5, AT5G38005, AT5G16680, NFD2, HAG1, ROT4, UGD2, AT3G10986, AT1G62870, AT4G33985, AT5G01860,
AT1G30080, AT1G15010, TIC, AT1G44070, AT2G05750, AT3G15260, AT4G30490, AT1G48990, CYP78A5, COP9, AT1G12120, ELIP1, FMA, AT1G66890, YUC5, TRM14, AT4G24805, AT5G63250, AT4G03710, MNP, AT5G65166, LOX1, AT1G35645, ATPMEPCRC, CYCD7;1,
AT3G24615, AT2G04130, AT1G27220, HB22, GPAT1, EMB2279, AT1G35450, AT1G43910, SUFE2, AT5G37530, AT2G45180, DEG15, AT2G17960, AT4G24973, AT3G13130, AT3G28820, AT3G50210, CYP96A5, AT3G49220, MLO14, XTH15, AT2G43610, GATL5, PGY2, DGK3,
APRL4, AT1G73510, AT1G14910, AT1G54460, ETO1, AT4G07662, AT1G20110, AT3G17500, AT2G07030, ABCA1, AT1G71520, AT5G15080, AT3G17670, AT5G42210, AT1G64380, AT3G60090, AT3G22104, AT2G26120, bHLH39, ROP10, RAB7A, AT5G28830, J11, RIP4, AT3G53960,
AT4G37660, AT4G11300, AT1G52347, DOX1, AT5G17250, ARF1A1C, AT5G33303, AT5G32875, AT5G67245, AT5G19165, AT5G36990, SRF6, AT2G10500, AT4G15955, AT1G09650, AT3G30747, AT1G78060, CRF7, NUDT4, UGT74D1, AT4G32950, AT5G16170, WR3, AT1G22720, NF-YB4,
AT2G36780, AT5G42330, RBP47C, AT2G13975, AT2G16575, MIR397b, TBL22, AT5G12050, AT5G42504, AT4G30090, AT3G11740, CDT1A, BBM, MYB69, AT4G01920, AIR1, AT5G51740, HB23, AT3G10820, DUR3, AT3G58630, AT3G48660, WOL, ARF11, AT3G58676,
TRN2, AT1G20823, AT5G57070, SYP52, UMAMIT35, AT5G54400, HSP81-2, AT5G18030, OFP9, AT1G14240, AT3G05602, AT5G38190, RALF1, MEE59, AT1G71900, AT2G16200, TPR12, AT5G34852, STY8, AT2G23520, AT5G06125, AT2G03750, AT2G27940, AT1G44030, TSF,
UMAMIT28, AT1G11925, CYP71B8, AT2G25735, AT1G45227, AT5G27140, AT2G04790, AT4G07790, CLE14, PPa5, AT3G07150, GALS3, JR1, AT1G09550, AT5G27035, AT3G30245, AT3G29773, CIA2, AT3G24216, NSP4, AT4G02910, AT3G01490, AT2G01800, AT1G77770, AT1G50720,
PIN6, GATA2, AGL24, AT3G46390, AT5G45120, AT5G28773, AT5G61605, AT5G43200, AT2G27310, AT3G28680, bZIP44, AT3G30867, ABAP1, AT3G03730, AT2G23690, CYP82C2, AT3G45420, TET11, AT5G01070, AT3G29560, AT3G30743, AT5G43190, JAR1, CRK, AT1G17630,
MAP70-1, AT3G46490, EXL4, AT1G24620, AT1G66855, UGT85A5, CYCT1;1, AT5G02230, CXE5, AT4G04953, AT5G47020, AT2G22620, HKL1, FIB4, AT3G17920, AT2G20590, ALDH3H1, AT2G26267, AT5G35805, AT5G39850, NSL1, AT2G05540, AT1G67240, SCRL16, AT3G57950,
AT3G26610, CST, SIAR1, ATH9, AT5G54830, MSRB2, AT3G48860, GLR2.6, AT5G35688, MYB117, AT3G22180, AT1G05430, ENT7, AT5G34829, XTH32, RBOH F, AT1G61600, AT4G13360, AT5G67170, AT2G30550, AT5G66780, UEV1D-4, AT4G35985, DREB26, AT5G60250,
SAMBA, AT1G67720, PUP4, AT4G18596, AT2G39975, ATN1, AT2G45290, AT2G39270, CLE16, POLGAMMA2, AT2G33175, AT2G36854, PFL, AT1G33820, AT4G17080, AT5G18600, AT4G12000, HIPL2, RECQL2, AT2G42760, NAC004, AT1G69890, FUT5, AT2G31550, AT2G28725,
AT3G13990, AT2G42470, AT5G50450, NAC058, RL6, MCT1, AT1G51130, OPT2, AT3G31425, AT3G11420, APS2, AT2G17295, AT2G14270, AT2G15770, ESB1, APT3, AT3G50695, AT2G12977, IAA12, AT1G48330, AT1G61240, AT5G28240, AT4G33150, AT1G44045, AT1G73380,
AT3G19010, AT2G30100, UGLYAH, PP2-B12, AT1G76590, AT2G04047, JLO, ANNAT7, AT3G56890, LBD41, AT4G07496, AT2G38680, AT2G04150, NCED2, AT5G56920, AT5G33806, AT5G59770, EXLA1, AT2G41050, AT3G44180, PIN5, BRCA2(IV), AT3G25240, SPL2, AT4G17940,
AT1G36110, LAC5, AT2G42180, AT1G13720, TBL20, AT5G47060, AT4G05145, AT2G32550, DML3, AT2G15750, AT2G18770, PETE1, AT4G36230, AT2G16540, Cand7, AT5G25010, AT4G07515, AT2G10965, AT1G54820, AT1G65900, AT5G51250, AT5G49525, LCR86, CKX2, AT2G19090,
AT1G25390, SYP71, AT1G32763, AT1G64450, CWLP, AT1G16840, FQR1, AT3G45093, AT2G40008, NS2, AT5G10370, AT2G05914, AT5G55100, AT3G26539, AT1G72700, AT1G23390, AT2G36030, AT3G01860, PP2A-4, AT2G19420, AT5G46090, AT3G07320, AT3G14100, AT2G22880, AT3G52480,
AT3G58250, AT3G47110, IQD14, AT2G30380, CNX7, CZF1, RHS12, AT1G01570, AT3G56820, AT1G52060, AT2G12420, AT1G52855, AT2G42290, AT3G02620, AT4G25770, IQD6, SPX1, LAX2, AT2G38410, AT1G37045, AT5G61100, IDD14, AT4G29930, AT2G16955, NAC038,
AT4G18840, AMT1;4, AT5G65533, AT1G63230, AT3G30845, AT3G30214, AT3G44800, FANCM, RALFL22, WOX13, GASA1, FAF3, AT5G04120, AT1G80940, WOX4, AT2G23720, AT2G13090, LTI78, AT1G54660, CAX3, AT4G31930, AT5G19729, AT4G22517, BMY2, TPPH,
AT1G10350, AT2G05845, SDR2, AT1G03365, AT1G72010, AT3G28955, AP2, AT5G09620, AT1G30280, AT1G22680, MAKR1, AT5G37310, AT2G07540, AT3G06840, AT2G45540, AT1G27020, BLH3, AT2G10931, AT1G02810, AT2G22720, PSBY, AT1G68680, AT4G21250, AT3G22540, AT5G51380,
AT5G10110, AT1G21730, AT1G47813, AT2G21235, AT5G36160, AT5G64710, SLP3, SMB, AT5G52160, MBD7, AT3G29647, AT4G09965, AT3G29255, TBL19, AT1G53282, AT5G36903, AT2G30660, ORTHL, AGL98, AT1G77820, AT1G20430, TOE2, AT2G10537, AT4G01170, AT2G28680,
ddf2, AT2G23900, FRA1, DEG2, SHN1, AT4G32820, AT4G36550, PUP11, UPL4, AT2G26860, STOMAGEN, AT1G35333, NAC061, ZCF61, AT4G05494, AT4G28240, HRD, AT5G03140, AT5G49600, AT2G19140, ORA59, AT2G26500, AT5G54660, B73, AT1G16230,
AT1G62320, AT5G03400, AT4G15050, AT3G62640, BEN1, CYP76C4, ACC1, AT2G42247, AT1G25550, SUVH7, MPK19, AT4G14000, AT2G06750, WLIM2a, AT1G40099, AT3G56310, AT3G49610, SPDS3, AT1G58390, AT4G16140, CNGC4, AT2G15360, AT5G36260, AT3G18952, AT2G14846,
AT5G41310, AT3G26700, AT3G01175, SHY2, AT2G46940, AT3G30380, AT3G42420, AT5G32628, AT3G29734, ARGOS, AT5G41900, AT4G36770, AT2G28400, ARI11, AT1G52211, AT3G23760, AT5G26260, AT4G05091, AT4G19940, AT1G72920, AT1G68552, AT1G34200, AT1G11360, WRKY62, AT3G62330,
AT4G16490, AT5G28765, AT3G47490, ULT2, ATL5, NF-YA7, AT5G24240, AT2G46050, AT4G28830, FAH1, AT3G27886, AT2G32710, AT4G09462, AT5G61412, AT1G78200, AT5G51400, AT1G56385, AT3G24480, HMA2, AT3G13335, AT2G12490, AT1G66430, EMB2745, AT5G66940, CEP2,
AT2G37520, AT4G31875, AT5G44300, AT3G13175, AT3G15960, MYB112, RLK1, MOT1, AT1G67130, RTM1, ABCC10, FMO GS-OX1, AT5G35970, AT3G13950, AT5G02025, AT5G28926, AT3G19540, DFR, AT5G61590, GATA29, SYTD, HISN6B, AT3G04721, AT1G58235, AT2G13175,
sks4, AT1G61750, SNRK2.5, AT3G61500, AT5G60945, AT3G46700, AT2G37800, AT5G27490, RAP2.1, AT5G64220, SARD1, AT3G42186, AT5G10020, scpl40, A/N-InvD, AT3G15810, MES10, AT2G33830, AT3G60897, AT1G76520, AT1G36595, AT5G63630, AT2G16000, AT1G16515, CLE6,
AT5G47130, AT1G56553, AT1G21960, AT1G43723, AT5G46190, AT4G08953, AT5G67490, AT3G45955, AT5G45850, AT2G20620, AT3G07340, AT4G01960, AT5G17500, AT1G31950, bHLH093, AT4G27890, AT5G07710, AT2G41475, AT3G30778, AT1G57777, AT3G43623, AT2G04090, AT4G08598, TPS5, AT1G12020,
LBD32, AT3G44428, AT5G45480, AT3G29032, FRS10, AT1G22000, ARF17, CBL3, AT3G18620, AT2G25025, AT2G22241, HEN1, AT2G38100, AT1G49050, AT1G65295, DIP2, SGA2, RNS1, AT3G02242, HO4, AT1G67390, ELF4-L2, AT3G23160, AT3G19370, AT4G08945,
AT5G49370, AT2G24834, AT1G43030, CCP2, LCR20, AT1G02270, AT1G25472, AT2G19180, AT4G10150, AT5G57625, PBB2, AT5G39865, MEE66, AT4G32920, AT2G19310, BHLH92, MLO2, AT1G75600, AT4G07950, AT1G34419, AT3G48205, PID2, AT2G35140, AT5G21960, AT5G48630,
AT2G38780, AT3G18900, AT3G50940, AT4G04175, AT2G23870, ALMT12, AT1G15015, AT2G48030, AT5G01712, AT4G33850, AT2G05133, PCFS4, AT4G10430, AT5G59350, SDG40, AT4G17070, AT1G77830, AT1G70200, AT3G15940, HMGB3, AT5G50130, AT2G11200, TGA1, AT1G64590, HSP81-3,
NANA, RSL4, AT5G66340, CRF10, AT1G56090, AT2G24020, AT1G21330, AT5G46730, AT4G08056, TRI, AT3G33528, AT3G29265, NUB, AT3G53965, AT3G48970, AT5G55893, AT5G44050, SK1, AT1G36570, VRN1, AT4G13968, PAF2, AT1G35920, INO, AT5G35798,
AT4G24310, AT5G11080, AT1G47370, AT4G02090, AT1G69860, AT5G34431, AT3G03776, AT1G48095, AT4G34170, SDH2-2, AT3G21460, AT3G45840, AT5G58520, ZIP10, RTFL10, AT5G51010, AT4G20920, AT4G05470, TON1A, BRXL4, AT1G47470, APG8A, EP3, DES1, AT5G42640,
AT1G66045, scpl5, WIP5, AT3G28040, CAMS1, AT3G30187, AT5G10950, AT4G16510, AT1G51175, AT4G09690, AT5G04020, AT2G12590, AT5G67460, AT2G01300, AT3G32226, MYB78, AT3G17100, AT3G49450, AT1G06090, LURP1, MYB1, TT10, AT5G27705, ATG8E, AT2G22790,
AT5G39090, NAC007, AT3G09375, CORI3, PAT1, AT2G43850, AT1G36880, ECT10, AT4G09670, AT5G05140, TRM15, AT3G29740, AT3G30560, AT3G21810, AT3G53190, UMAMIT27, BCP1, AT1G66460, AT2G10120, PLR1, RR5, AT1G57850, AT1G72780, AT1G07175, PDE331,
RHD1, AT5G28470, JAZ1, AT2G32130, AT2G14630, AT5G39245, AT1G77260, AT3G52530, AT2G17064, AT3G05610, CuAO1, GLR2.7, AT4G31510, AT1G24480, AT5G38540, AT3G55650, AT1G62230, AT1G51790, AT2G23171, AT3G04715, AT2G18630, AT3G14780, AT5G35526, AT3G56600, AT2G24730,
RTFL16, CAT3, AT5G10970, CHC1, AT5G37250, AT3G52700, AT3G04485, AT1G04910, ASPG1, AT3G14880, MT2A, AT1G70010, AT1G44130, AT1G36350, ATCSLB05, DAR2, AT3G30247, AT1G36395, AT2G26690, AT2G04200, AT3G15670, AT3G45285, AT2G15250, AFP2, AT5G56850,
AT3G62650, AT1G35220, CYP94D1, AT4G08510, AT1G78860, AT3G30281, AT4G11810, GA2OX4, AT4G02555, AT3G58020, AT1G54775, AT5G06040, PLDDELTA, AT4G11320, AT5G27930, AT3G43128, ELP, LAC1, AT2G01580, AT1G52470, AT3G30416, AT2G34340, WRKY39, AT3G29033, GH9B6,
IAA28, AT5G64790, AT1G33230, AT5G20700, AT5G49334, AT1G10020, AT5G37017, AT3G04020, OCT2, CIPK5, AVP1, ELF5, AT4G32610, AT5G35732, MYB111, AT2G11190, AT3G46570, XBAT31, AT1G48670, HCA2, AT5G13340, CRY3, AT2G16840, ARI4, FRA8,
FD3, AT3G23310, AT1G22250, AT1G54770, AT1G66852, AT5G55132, AT4G03823, AHG1, AT1G61105, AT2G39170, AT5G21105, PPD5, THAS1, ATXR6, AT5G02590, TCP14, AT1G68140, AT5G19710, AT4G16442, XPB1, AT5G42565, AT1G55590, CHX6A, scpl3, AT5G18840,
AT1G44760, LCR63, ABCC4, AT1G05990, AT2G43870, AT5G52450, GAUT13, EPF2, AT4G22592, AT4G33700, AT4G08680, HB1, AT1G75050, ABCG34, AT5G14120, AT1G50740, HRS1, AT5G24870, VHA-A2, AT3G60238, RBCS2B, AT5G02990, LOX3, AT3G32387, AGL80,
BGAL15, AT2G18210, AT3G12835, AT3G05155, TEL2, AT4G34330, AT1G37933, AT4G09649, AT2G10710, PDE338, AT2G02780, HB31, ZF2, AT5G15420, AT1G50050, CYP714A1, AT1G27260, PIP1;5, AT4G06674, HB18, RAP2.4, AT1G06020, AT2G04820, AT2G27200, AT1G53285,
AT3G43715, AT3G43960, AT3G06180, MYB105, AT5G26114, AT4G13490, AT5G55210, AT3G56930, AT3G40640, AT3G54100, DIS2, AT3G20155, AT5G48800, PDV1, AT5G07420, AUF1, AT3G50030, AT3G23840, AT4G13720, IPT7, AT3G30520, GRP18, AT5G14940, AT2G11450, AT1G18660,
AT2G12660, AT1G47910, AT1G74940, AT3G30122, HSFB3, PFA-DSP5, AT3G29805, AT3G44605, RTFL15, AT2G06822, AT5G04960, ABCB24, AT3G25640, AT3G43540, AT1G64290, AT4G12650, AT1G11362, AT1G52130, AT1G30860, TPPG, MAN2, GTA2, AT1G80500, AT1G77855, ZIGA4,
AT1G04570, G-TMT, AT2G10405, AT2G21010, ORP4B, AT1G66250, AT1G17340, AT5G02090, AT5G02220, PDLP7, AT4G28920, AT1G48230, AT5G48595, AT2G25780, AT5G35460, GAPC2, AT1G32710, AT3G46430, ARAC5, TET3, AT4G15242, AT1G02290, IAA1, TPK2, TAA1,
AT3G29800, AT1G58007, UBC8, AT3G20380, PME31, ARL1, TIM9, AT1G51200, AT3G27700, AT2G26730, IP5PII, AT5G28920, AT5G20820, AT3G27600, AT3G52561, AT4G08050, AT4G08345, AT5G13500, AT1G01500, AT5G03550, AT1G47380, AT2G23790, AT1G31310, AT4G38030, AT3G30849,
FPF1, AT3G55760, TRM30, LECRKA4.2, AT1G21940, TBL7, AT1G69360, AT4G06648, PRA1.B1, PLC9, AT2G25480, AT3G03440, HSD6, SUT2, MYB6, PAP22, AT5G45475, LCR2, AT2G43620, AT4G30180, AT5G61280, AT2G04600, AT1G63880, AT3G29634, AT3G43175,
TT16, SAT32, AT3G22800, CLT1, AOX1A, AT4G24204, AT5G43830, MAKR4, AT5G26810, AT5G35802, BRH1, AT3G01472, CYP81D2, UBP9, AT1G61890, E12A11, AT2G30600, ANNAT4, AT5G44150, GSTU5, AT1G57580, AT5G40150, MAPKKK19, AT2G04135, RHS19,
FACE2, AT1G71980, AT4G02940, NDL1, AT2G04675, AT5G55010, AT3G05260, AT1G43667, PSRP3/1, MTSSB, NF-YC9, RAC2, BGLU18, PIP2;8, LAF1, AT2G39430, RHA1A, AT2G15100, LBD38, AT3G50990, AT3G21000, FUT9, AT2G06912, AT3G61610, AT1G09500,
AT5G48420, AT1G05790, SWEET16, AT1G43300, IQD26, ERF-1, ELF4-L3, AT4G06630, GSR2, AGL6, AT5G30584, AT2G17000, AT4G04632, AT3G10720, AT1G53635, AT1G49960, AT3G51750, AT4G38900, AT2G14590, AT5G33175, AT5G35111, AT4G37710, AT3G43005, AT2G05645, HCHIB,
PAP29, AT3G25600, AT1G73430, AT4G10370, PAP13, AT1G12380, AT5G55070, AT4G29950, AT5G24390, AT3G47342, SDR4, GTE8, AT1G43000, SCRL12, AILP1, AT5G17010, AT1G53420, PAO5, AT1G50070, AT5G51890, AT3G63090, ARFB1A, AT2G31050, AT5G10620, AT5G28065,
SWEET2, AT4G07495, AT1G44810, PBF1, AT5G35230, AT3G17940, AT2G37530, AT5G08391, CER2, GUS1, PERK11, AT1G47278, NRB4, AT5G52880, AT4G06549, TT7, AT3G48131, CESA1, THA2, AT1G31450, AT1G22180, AT3G06070, AT4G35500, AT3G02220, ABCI15,
AT3G18700, HMG1, AT5G22700, CSLC6, AT3G32032, RTFL3, AT4G18300, EFE, PYD1, AT3G60560, AT4G09500, IAA7, AT1G54620, SSP4, AT2G03240, AT3G61700, AT2G32320, SHI, AT2G02640, AT2G26130, PAH2, AT3G27270, AT5G28515, AT5G08250, AT1G30260,
AT2G14220, AT5G60650, AT5G53090, AT4G08550, AT5G18065, AT3G07570, MSL3, AT4G03810, PHT1;4, AGP16, AT5G20970, AT3G31909, sks16, AT4G03120, AT5G54540, AT4G15590, AT1G67480, AT3G29075, AT1G30795, AT2G18810, PHE1, MIR405b, AT1G13609, SCRL8, CRF6,
EMB1025, AT2G07635, AT1G71700, AT3G29643, NAC101, AT3G59052, AT5G59700, AT5G35720, AT2G33006, CER3, AT5G63300, SUS5, HIPP25, AT2G39518, AT4G17505, NDL2, CLE21, AT1G67910, MIR169i, AT5G31122, AT1G02350, AT2G07110, AT2G22805, AT2G41930, AT5G37920,
ARF16, AT1G35790, FER3, TASIR-ARF, AT1G35340, AT3G03852, AT1G78410, AT5G66440, RABA6b, YUC3, NIA1, AT1G29250, PARP1, MAG1, TUA3, AT1G21920, AT2G21120, TAG1, AT4G04120, MYB89, IRX14-L, MTHFR2, AT1G22980, AT5G42950, AT4G18395,
AT2G17300, AT5G27882, AT5G09800, AT5G62460, CSN6B, AT2G10970, AT5G41830, AT1G22100, AT1G64470, AT3G49305, HMGB5, WRKY18, ALDH2B4, AT2G35208, AT5G15000, AT3G31450, AT1G72500, NIT4, AT5G61260, AT5G05820, AT5G65340, RKD3, AT4G11310, PCK1, KCS2,
AT3G28220, AT1G47705, IQD28, sks15, AT1G13310, CAF1b, AT1G74300, AT1G35360, ZFP1, AT5G64650, AT4G23000, AT4G08132, AT1G01400, AT1G22160, AT5G64910, AT4G23360, YUC1, PUB12, AT1G20967, AT5G26970, AT3G30160, AT1G64180, SCRL27, AT5G39430, AT1G49740,
AT5G67630, AT3G24490, AT1G75550, MYB110, AT2G12083, AT1G17410, AT5G23180, AVA-P1, AT4G10630, AT4G34975, TPD1, mtACP3, AT1G65365, AT4G26630, AT4G40050, EDA35, PUM18, AT2G30766, RALFL31, PHR1, MUG7, AT1G28310, AT4G25020, ATHB-15, AT5G26622,
MYB98, AT2G47320, AT3G42717, APY2, MED21, HEMA1, AT1G10538, VTI13, AT1G67530, AT3G57880, AT1G11670, AT3G49830, AT1G17277, AT3G06600, AUL1, GER1, AT3G45850, AT1G70960, AT3G19360, AT1G31530, AT5G64100, AT4G07540, DAU2, AT4G11900, AT1G27060,
AT2G04190, AT3G24530, G6PD5, AT3G60480, AT1G80520, AT2G22460, EXO70A1, AT4G03300, AT2G33620, AT2G26355, AT1G62290, AT4G32780, IPP1, RAPTOR1, AT5G57040, AT3G45443, AT2G31215, EXO70G1, AT5G02540, PPCK1, AT3G31023, GLTP1, AT5G52130, AT2G33490, AT5G40110,
AT3G59290, AT4G11990, GAE6, AT3G42410, ECT11, AT4G24600, AT5G17580, ATG8D, AT3G16780, PLDGAMMA2, HDG10, AT3G53630, AT5G41720, TPX1, CYP71B38, AT3G29630, AT1G03590, AT4G16790, AT1G51355, AT5G28917, AT3G55720, AOX1B, AT1G67328, AT1G18290, AT3G42557,
ALD1, AT3G48180, AGL16, SCL1, AT1G42300, AP4.3A, AT2G43960, AT3G46470, RBL, AT1G66475, AT1G53190, PDCB4, AT3G42180, AT4G19730, PSBR, HSL1, AT3G19440, AT5G65900, AT4G12980, PYL6, NHX5, AT2G40095, AT3G51200, AT4G11170, TH1,
AT5G46105, AT1G78210, AT2G05087, USPL1, RSZ22a, AT2G47050, AT1G18130, LCR67, AT5G48560, CP1, AT2G03330, AT1G24130, AT1G07550, AT1G29310, UMAMIT32, AT4G09950, AT1G52330, AT4G04404, TOC64-V, AT5G28280, RbcX1, AT4G10050, PRS, AT1G33070, TBL36,
AT4G22170, AT4G04167, AT1G20640, AT5G56865, AT5G39520, SAG13, AT3G31460, MCCA, SK21, AT5G23955, MIOX4, AT1G49900, SCRL19, AT3G30320, AT2G24205, APC2, AT3G15070, AT3G27250, AT5G28662, LAS1, ARF14, AT2G24130, AT3G55840, AT4G26255, AT5G59845,
ZIP9, RALFL4, AT5G33200, AT1G36020, 5PTASE11, YSL5, AT1G42924, CYP96A10, AT1G29320, ZF1, LCR3, AT1G51300, AT5G28250, AT5G48830, AT5G39220, AT3G27150, AT5G09876, AT2G15345, AT3G28870, AT1G43680, SESA5, PEX11C, AT3G50590, AT2G24340, AT5G03230,
EXO70E2, AT1G14040, YAB2, MIR834, OXS2, AT1G24420, AT2G18070, AT5G40645, CYP724A1, OTP51, AT2G12330, AT1G56230, AT5G60670, CYP71A25, APS4, AOC1, AT4G38080, BPM6, AT2G30540, AT1G62410, AT1G63570, AT5G29635, AT1G28080, AT4G22470, AT5G38383,
AT3G04560, AT3G55665, AT5G37175, AT5G35680, AT2G37880, AT5G24230, AT1G69825, UXS3, OBP1, AT2G36580, MIR399b, AT2G32235, LCR40, IDD16, AT2G01480, AT3G05525, AT5G48465, AT1G02074, AT1G31983, AT1G19110, AT1G21930, AT3G47250, AT3G32966, ING1, SRF8
